MP:0002759 abnormal caudal vertebrae morphology
Mus musculus, Enrichr library MGI Mammalian Phenotype 2017

Set type: genes associated with a phenotype

Genes (29):
Axin1, Col1a2, Cpap, Crkl, Dll3, Dmrt2, Epha2, Fgf3, Gdf11, Glg1, Hoxb13, Jag2, KIAA1217, Lrp6, Map3k4, Ndc1, Npr3, Pax1, Phex, Pkdcc, Plagl1, Ccn3, Porcn, Ror2, Sfrp2,
Sox11, Sp8, Twsg1, Wnt3a
